Curated Gene Ontology annotations of one organism
Evidence codes: IC inferred by curator; IDA direct assay; ISS sequence or structural similarity

mRNA 5'-triphosphate monophosphatase activity (molecular function, GO:0140818)
- CPXV118 (mRNA-capping enzyme catalytic subunit): enables, ISS

poly(A) RNA polymerase activity (molecular function, GO:1990817)
- OPG063 (Poly(A) polymerase catalytic subunit): enables, ISS

protein sequestering activity (molecular function, GO:0140311)
- OPG199 (Serine proteinase inhibitor 2): enables, IDA (part of symbiont-mediated suppression of host cytoplasmic pattern recognition receptor signaling pathway via inhibition of TBK1 activity; occurs in cytoplasm; has input UniProtKB:Q9UHD2; directly negatively regulates protein serine/threonine kinase activity) PMID:28874755

symbiont-mediated suppression of host cytoplasmic pattern recognition receptor signaling pathway via inhibition of TBK1 activity (biological process, GO:0039723)
- OPG199: involved in, IDA PMID:28874755

cytoplasm (cellular component, GO:0005737)
- OPG199: is active in, IC PMID:28874755

extracellular region (cellular component, GO:0005576)
- OPG201 (Interleukin-1-binding protein): located in, ISS

host cell cytoplasm (cellular component, GO:0030430)
- OPG088 (Glutaredoxin-2): located in, ISS
- OPG175 (Cu-Zn superoxide dismutase-like protein OPG175): located in, ISS
- OPG199: located in, ISS

virion membrane (cellular component, GO:0055036)
- OPG155 (Envelope protein OPG155): located in, ISS

Organism: Cowpox virus (Brighton Red)
